Gene set: Occlusion of cerebral arteries
Species: Homo sapiens
Database: Enrichr library PheWeb 2019
Set type: genes mapped to variants associated with a trait
Resource: http://pheweb.sph.umich.edu/

Genes (18):
ERI1, ADGRB1, NPIPB5, MTRNR2L9, MFHAS1, KLHDC7A, ZNF462, DACT1, UQCRFS1, CELF4, NR4A3, SLC9A3, LINC01549, MTCL1, GLIS3, LYPD6B, PTPRD, CEP72
